# carbohydrate derivative binding

Organism: Bos taurus
Source: Gene Ontology annotations
Aspect: molecular function
Further genes annotated only to more specific terms: 1786
Evidence codes: IBA biological aspect of ancestor; IEA electronic annotation; ISS sequence or structural similarity

Binding to a carbohydrate derivative.

Genes annotated directly (1):
- FCN1 (ficolin 1): enables, ISS; IBA

Genes annotated directly: enables, IEA (5):
- CLEC4G (C-type lectin domain family 4 member G)
- GFPT1 (glutamine--fructose-6-phosphate transaminase 1)
- GFPT2 (glutamine-fructose-6-phosphate transaminase 2)
- GPI (glucose-6-phosphate isomerase)
- TREM2 (triggering receptor expressed on myeloid cells 2)

Identifier: GO:0097367
Parent terms: is a binding
Child terms with annotated genes: lipopolysaccharide binding (27); nucleoside binding (5); glycosaminoglycan binding (101); chitin binding (9); galactoside binding (2); muramyl dipeptide binding (1); ribonucleotide binding (1601); purine deoxyribonucleotide binding (2); pyrimidine deoxyribonucleotide binding (1); sialic acid binding (10); lysophosphatidic acid binding (6); proteoglycan binding (17); glycolipid binding (15); fructose-6-phosphate binding (3); lipoteichoic acid binding (2); ADP-D-ribose binding (2); poly-ADP-D-ribose binding (5)
